# nervous system

Organism: Danio rerio
Source: ZFIN single-gene phenotypes, by affected structure or process
Aspect: zebrafish anatomy
Further genes annotated only to more specific terms: 3410

A regulatory system of the body that consists of neurons and neuroglial cells. The nervous system is divided into two parts, the central nervous system (CNS) and the peripheral nervous system (PNS).

Genes whose perturbation gives this phenotype (335):
- aldh1a2: (wholly anteriorized) aldh1a2<i26/i26> ZDB-PUB-150924-8
- anh: (quality) anh<m767> (AB) ZDB-PUB-060503-2; (quality) anh<m403> (AB) ZDB-PUB-060503-2; (quality) anh<m149> (AB) ZDB-PUB-060503-2
- aoi: (quality) aoi<tr222d/tr222d> ZDB-PUB-060503-2
- apo: (quality) apo<m404> (AB) ZDB-PUB-060503-2; (quality) apo<m491> (AB) ZDB-PUB-060503-2
- apt: (quality) apt<m597> (AB) ZDB-PUB-060503-2
- aqb: (quality) aqb<to260b/to260b> ZDB-PUB-060503-2
- arhgef7b: (quality) arhgef7b<m292> (IND) ZDB-PUB-060503-2
- atl: (quality) atl<tm48> ZDB-PUB-060503-2; (quality) atl<ty86a> ZDB-PUB-060503-2; (quality) atl<tg1b> ZDB-PUB-060503-2; 1 more
- atoh7: (quality) atoh7<th241/th241> ZDB-PUB-060503-2
- atp1a1a.1: (quality) atp1a1a.1<m273/m273> (AB) ZDB-PUB-060503-2; (quality) atp1a1a.1<tm52/tm52> ZDB-PUB-060503-2; (quality) atp1a1a.1<m291> ZDB-PUB-060503-2; 7 more
- atp6ap2: (quality) atp6ap2<hi3681Tg> ZDB-PUB-060503-2
- atp6v0ca: (quality) atp6v0ca<hi1207Tg> ZDB-PUB-060503-2
- atp6v1h: (quality) atp6v1h<hi923Tg> ZDB-PUB-060503-2
- atp7a: (copper-63 decreased amount) atp7a<gw71/gw71> ZDB-PUB-180307-4
- aurkb: (quality) aurkb<hi3986Tg> ZDB-PUB-060503-2; (quality) aurkb<hi1045Tg> ZDB-PUB-060503-2
- aus: (quality) aus<t294> ZDB-PUB-060503-2
- awa: (quality) awa<tm17/tm17> ZDB-PUB-060503-2; (neuroepithelial cell apoptotic) awa<tm17/tm17> ZDB-PUB-970210-19
- axin1: (quality) axin1<tm13/tm13> ZDB-PUB-060503-2
- balh: (quality) balh<tp71d/tp71d> ZDB-PUB-060503-2
- bch: (quality) bch<ti282b/ti282b> ZDB-PUB-060503-2
- beb: (quality) beb<m240> (AB) ZDB-PUB-060503-2
- bida: (quality) bid<to15c> ZDB-PUB-060503-2
- blo: (quality) blo<tm289> ZDB-PUB-060503-2
- bly: (quality) bly<a12> (AB) ZDB-PUB-060503-2
- bot: (quality) bot<m663> (AB) ZDB-PUB-060503-2
- brd: (quality) brd<tm42z/tm42z> ZDB-PUB-060503-2; (quality) brd<tp41z/tp41z> ZDB-PUB-060503-2; (quality) brd<tl41/tl41> ZDB-PUB-060503-2; 6 more
- bru: (quality) bru<tw212d/tw212d> ZDB-PUB-060503-2; (quality) bru<m148> (AB) ZDB-PUB-060503-2
- bysl: (quality) bysl<hi3351Tg> ZDB-PUB-060503-2
- cav1: (decreased size) WT + MO2-cav1 ZDB-PUB-061227-25; (caveola absent) WT + MO1-cav1 + MO2-cav1 ZDB-PUB-061227-25; (vacuolated) WT + MO1-cav1 ZDB-PUB-061227-25
- ccna2: (quality) ccna2<hi3594aTg> ZDB-PUB-060503-2
- ccnb1: (quality) ccnb1<hi2734Tg> ZDB-PUB-060503-2
- cct3: (quality) cct3<hi383aTg> ZDB-PUB-060503-2; (quality) cct3<jt5/jt5> ZDB-PUB-060503-2; (quality) cct3<hi1867Tg> ZDB-PUB-060503-2
- cct5: (quality) cct5<hi2972bTg> ZDB-PUB-060503-2
- cdh1: (flattened) cdh1<rk3/rk3> ZDB-PUB-050523-7
- cdh2: (quality) cdh2<tg1a/tg1a> ZDB-PUB-060503-2; (quality) cdh2<m117/m117> (AB) ZDB-PUB-060503-2; (quality) cdh2<tc248c/tc248c> ZDB-PUB-060503-2; 6 more
- cdh23: (quality) cdh23<tj264/tj264> ZDB-PUB-060503-2
- cdk1 (cyclin dependent kinase 1): (quality) cdk1<hi3235Tg> ZDB-PUB-060503-2
- cenpl: (quality) cenpl<hi3505Tg> ZDB-PUB-060503-2
- cenpn: (quality) cenpn<hi3634Tg> ZDB-PUB-060503-2
- chmp2a: (quality) chmp2a<hi3512bTg> ZDB-PUB-060503-2
- chrd: (quality) chrd<tm84/tm84> ZDB-PUB-060503-2; (quality) chrd<tt250/tt250> ZDB-PUB-060503-2
- chrnd: (quality) chrnd<tj19d/tj19d> ZDB-PUB-060503-2
- cob: (quality) cob<m185> (AB) ZDB-PUB-060503-2
- col19a1: (quality) col19a1<b393> (AB) ZDB-PUB-060503-2; (quality) col19a1<b398> ZDB-PUB-060503-2
- col8a1a: (quality) col8a1a<m208> (AB) ZDB-PUB-060503-2
- crb2a: (quality) crb2a<m98/m98> (AB) ZDB-PUB-060503-2; (quality) crb2a<m320> (AB) ZDB-PUB-060503-2; (quality) crb2a<m298> (AB) ZDB-PUB-060503-2; 1 more
- ctnnb2: (quality) ctnnb2<p1> ZDB-PUB-060503-2
- cud: (quality) cud<m432> (AB) ZDB-PUB-060503-2; (quality) cud<m409> (AB) ZDB-PUB-060503-2
- cyfip2: (quality) cyfip2<ta229f/ta229f> ZDB-PUB-060503-2; (quality) cyfip2<tr230b/tr230b> ZDB-PUB-060503-2
- dad: (quality) dad<m549> (AB) ZDB-PUB-060503-2
- dctn1a: (quality) dctn1a<m632> (AB) ZDB-PUB-060503-2
- ddx19b: (quality) ddx19b<hi1464Tg> ZDB-PUB-060503-2
- deg: (quality) deg<m412> (AB) ZDB-PUB-060503-2
- dem: (quality) dem<m790> (AB) ZDB-PUB-060503-2
- dfd: (quality) dfd<tj241a/tj241a> ZDB-PUB-060503-2
- dgn: (quality) dgn<m372> (AB) ZDB-PUB-060503-2; (quality) dgn<m94> (AB) ZDB-PUB-060503-2
- dharma: (quality) dharma<th211/th211> ZDB-PUB-060503-2; (quality) dharma<m168/m168> (AB) ZDB-PUB-060503-2
- dhd: (quality) dhd<m175> (AB) ZDB-PUB-060503-2
- dhx16: (quality) dhx16<hi4049Tg> ZDB-PUB-060503-2
- diras1a: (neuron decreased distribution) as8Tg + MO1-diras1a ZDB-PUB-151205-5
- diras1b (DIRAS family GTPase 1b): (neuron decreased distribution) as8Tg + MO1-diras1b ZDB-PUB-151205-5
- dis: (quality) dis<m704> (AB) ZDB-PUB-060503-2
- disp1: (quality) disp1<th6/th6> ZDB-PUB-060503-2; (quality) disp1<tf18b/tf18b> ZDB-PUB-060503-2; (quality) disp1<ty60/ty60> ZDB-PUB-060503-2; 2 more
- dtx1: (increased amount) TU + MO1-dtx1 ZDB-PUB-151231-7
- dzip1: (quality) dzip1<tm79a/tm79a> ZDB-PUB-060503-2; (quality) dzip1<ts294e/ts294e> ZDB-PUB-060503-2
- ect2: (quality) ect2<hi3820aTg> ZDB-PUB-060503-2
- edw: (quality) edw<jt10> ZDB-PUB-060503-2
- egl: (quality) egl<m691> (AB) ZDB-PUB-060503-2
- eif2b3: (myelin sheath decreased amount) eif2b3<ck156a/ck156a> ZDB-PUB-210407-16
- end: (quality) end<m591> (AB) ZDB-PUB-060503-2
- enm: (quality) enm<w16> ZDB-PUB-060503-2
- ent: (quality) ent<m584> (AB) ZDB-PUB-060503-2
- esa: (quality) esa<m725> (AB) ZDB-PUB-060503-2
- esco2: (quality) esco2<hi2865Tg> ZDB-PUB-060503-2
- espl1: (quality) espl1<hi2497aTg> ZDB-PUB-060503-2
- exi: (quality) exi<m716> (AB) ZDB-PUB-060503-2
- ext2 (exostosin glycosyltransferase 2): (quality) ext2<to79c/to79c> ZDB-PUB-060503-2; (quality) ext2<to273b/to273b> ZDB-PUB-060503-2; (quality) ext2<tw25e/tw25e> ZDB-PUB-060503-2; 1 more
- extl3: (quality) extl3<tm70g/tm70g> ZDB-PUB-060503-2; (quality) extl3<tp67z/tp67z> ZDB-PUB-060503-2; (quality) extl3<tw24/tw24> ZDB-PUB-060503-2; 5 more
- faa: (quality) faa<m249> (AB) ZDB-PUB-060503-2; (quality) faa<m83> (AB) ZDB-PUB-060503-2
- fad: (quality) fad<tp94c/tp94c> ZDB-PUB-060503-2; (quality) fad<tg14/tg14> ZDB-PUB-060503-2; (quality) fad<tk224/tk224> ZDB-PUB-060503-2; 2 more
- fbxl15 (F-box and leucine rich repeat protein 15): (necrotic) TU + MO1-fbxl15 ZDB-PUB-110524-36
- fen1: (quality) fen1<hi4026Tg> ZDB-PUB-060503-2
- fezf2: (quality) fezf2<m808/m808> ZDB-PUB-060503-2
- fgf8a: (quality) fgf8a<ti282a/ti282a> ZDB-PUB-060503-2
- flb: (quality) flb<m224> (AB) ZDB-PUB-060503-2
- fll: (quality) fll<m517> (AB) ZDB-PUB-060503-2
- fn1a: (quality) fn1a<tl43c/tl43c> ZDB-PUB-060503-2; (quality) fn1a<ta219/ta219> ZDB-PUB-060503-2
- foxd3: (quality) foxd3<zdf10/zdf10> ZDB-PUB-060503-2
- foxh1: (quality) foxh1<ty68b/ty68b> ZDB-PUB-060503-2
- foxi1 (forkhead box i1): (quality) foxi1<m809/m809> ZDB-PUB-060503-2
- fsi: (quality) fsi<u28> ZDB-PUB-060503-2
- fub: (quality) fub<b153> (AB) ZDB-PUB-060503-2; (quality) fub<b126/b126> (AB) ZDB-PUB-060503-2; (quality) fub<b45/b45> (AB) ZDB-PUB-060503-2; 2 more
- ful: (quality) ful<m133/m133> (AB) ZDB-PUB-060503-2; (quality) ful<m157/m157> (AB) ZDB-PUB-060503-2; (quality) ful<tq279/tq279> ZDB-PUB-060503-2
- fxyd6: (apoptotic) WT + MO2-fxyd6 ZDB-PUB-070614-15; (apoptotic) WT + MO1-fxyd6 ZDB-PUB-070614-15
- gali: (quality) gali<m492> (AB) ZDB-PUB-060503-2; (quality) gali<m510> (AB) ZDB-PUB-060503-2
- gdf6a: (quality) gdf6a<m306> (AB) ZDB-PUB-060503-2; (quality) gdf6a<m390> (AB) ZDB-PUB-060503-2; (quality) gdf6a<m233> (AB) ZDB-PUB-060503-2
- gec: (quality) gec<m469> (AB) ZDB-PUB-060503-2
- glc: (quality) glc<m309> (AB) ZDB-PUB-060503-2
- gle1: (quality) gle1<hi4161aTg> ZDB-PUB-060503-2
- gli1: (quality) gli1<tm276b/tm276b> ZDB-PUB-060503-2; (quality) gli1<ts269/ts269> ZDB-PUB-060503-2; (quality) gli1<te370a/te370a> ZDB-PUB-060503-2
- gli2a: (quality) gli2a<ty17a/ty17a> ZDB-PUB-060503-2; (quality) gli2a<ty119/ty119> ZDB-PUB-060503-2
- gmppb: (decreased amount) knu3Tg + MO1-gmppb ZDB-PUB-220111-17
- gna: (quality) gna<tc236z> ZDB-PUB-060503-2
- gor: (quality) gor<m776> (AB) ZDB-PUB-060503-2
- guw: (quality) guw<m585> (AB) ZDB-PUB-060503-2; (quality) guw<m445> (AB) ZDB-PUB-060503-2; (quality) guw<m700> (AB) ZDB-PUB-060503-2
- hdac1: (quality) hdac1<b382> (AB) ZDB-PUB-060503-2
- hen: (quality) hen<tq251f/tq251f> ZDB-PUB-060503-2
- hspa8: (apoptotic) WT + MO1-hspa8 ZDB-PUB-070614-15
- hub: (quality) hub<m727> (AB) ZDB-PUB-060503-2
- ift54: (quality) traf3ip1<tp49d> ZDB-PUB-060503-2; (quality) traf3ip1<m649> (AB) ZDB-PUB-060503-2
- ift70: (quality) ift70<m477> (AB) ZDB-PUB-060503-2
- ift88: (quality) ift88<tz288/tz288> ZDB-PUB-060503-2
- itr: (quality) itr<m221> (AB) ZDB-PUB-060503-2; (quality) itr<m470> (AB) ZDB-PUB-060503-2; (quality) itr<m680> (AB) ZDB-PUB-060503-2
- ivy: (quality) ivy<tm271a/tm271a> ZDB-PUB-060503-2; (quality) ivy<tp30/tp30> ZDB-PUB-060503-2
- kas: (quality) kas<ty122/ty122> ZDB-PUB-060503-2
- kep: (quality) kep<m733> (AB) ZDB-PUB-060503-2
- klu: (quality) klu<m472> (AB) ZDB-PUB-060503-2
- kmt2a: (has fewer parts of type glioblast) WT + MO5-kmt2a ZDB-PUB-141007-3
- krt: (quality) krt<m699> (AB) ZDB-PUB-060503-2
- kuk: (quality) kuk<m484> (AB) ZDB-PUB-060503-2
- lam: (quality) lam<b300> (AB) ZDB-PUB-060503-2
- lama1: (quality) lama1<tf235/tf235> ZDB-PUB-060503-2; (quality) lama1<tp82/tp82> ZDB-PUB-060503-2; (quality) lama1<tr203/tr203> ZDB-PUB-060503-2; 23 more
- lamb1a (laminin subunit beta 1a): (quality) lamb1a<tm61/tm61> ZDB-PUB-060503-2; (quality) lamb1a<ti228b/ti228b> ZDB-PUB-060503-2; (quality) lamb1a<tj229a/tj229a> ZDB-PUB-060503-2; 9 more
- lamc1: (quality) lamc1<tm89/tm89> ZDB-PUB-060503-2; (quality) lamc1<ti263a/ti263a> ZDB-PUB-060503-2; (quality) lamc1<te223/te223> ZDB-PUB-060503-2; 16 more
- lhx2b: (quality) lhx2b<tv42z/tv42z> ZDB-PUB-060503-2
- lnd: (quality) lnd<tf21a> ZDB-PUB-060503-2
- lnf: (quality) lnf<m551> (AB) ZDB-PUB-060503-2; (quality) lnf<m528> (AB) ZDB-PUB-060503-2
- lot: (quality) lot<m236> (AB) ZDB-PUB-060503-2
- maj: (quality) maj<m506> (AB) ZDB-PUB-060503-2
- mak16: (quality) mak16<hi3960Tg> ZDB-PUB-060503-2; (quality) mak16<hi1055aTg> ZDB-PUB-060503-2
- mcm7: (quality) mcm7<hi3074Tg> ZDB-PUB-060503-2
- mdm2: (apoptotic) WT + MO1-mdm2 ZDB-PUB-070614-15
- med12: (quality) med12<m807/m807> ZDB-PUB-060503-2; (quality) med12<ta76b/ta76b> ZDB-PUB-060503-2
- med24: (quality) med24<w24/w24> ZDB-PUB-060503-2
- mgr: (quality) mgr<m174> (AB) ZDB-PUB-060503-2
- mib1: (quality) mib1<ta52b/ta52b> ZDB-PUB-060503-2; (quality) mib1<m178/m178> (AB) ZDB-PUB-060503-2; (quality) mib1<m132/m132> (AB) ZDB-PUB-060503-2; 4 more
- mixl1: (quality) mixl1<m425/m425> (AB) ZDB-PUB-060503-2; (quality) mixl1<s9/s9> ZDB-PUB-060503-2
- miz: (quality) miz<m293> (AB) ZDB-PUB-060503-2
- mur: (neuroepithelial cell degenerate) mur<th257/th257> ZDB-PUB-970210-19; (quality) mur<th257/th257> ZDB-PUB-060503-2
- mycbp2: (quality) mycbp2<te250/te250> ZDB-PUB-060503-2; (quality) mycbp2<th222/th222> ZDB-PUB-060503-2; (quality) mycbp2<ts208/ts208> ZDB-PUB-060503-2; 11 more
- mylipa: (quality) mir<tm79d/tm79d> ZDB-PUB-060503-2
- ndr1: (quality) ndr1<cz35/cz35> ZDB-PUB-060503-2
- ndr2: (quality) ndr2<tf219/tf219> ZDB-PUB-060503-2; (quality) ndr2<m294/m294> (AB) ZDB-PUB-060503-2; (quality) ndr2<m122> (AB) ZDB-PUB-060503-2; 2 more
- ndv: (quality) ndv<b302> (AB) ZDB-PUB-060503-2
- ned: (quality) ned<b39> (AB) ZDB-PUB-060503-2
- nel: (quality) nel<m728> (AB) ZDB-PUB-060503-2
- nes: (axon spatial pattern) rw0Tg + MO1-nes ZDB-PUB-100223-59
- nie: (quality) nie<m743> (AB) ZDB-PUB-060503-2
- nol10: (quality) nol10<hi2806Tg> ZDB-PUB-060503-2
- nop56: (quality) nop56<hi3101Tg> ZDB-PUB-060503-2
- nop58 (NOP58 ribonucleoprotein homolog (yeast)): (quality) nop58<hi3118Tg> ZDB-PUB-060503-2
- notch1a: (quality) notch1a<b420> ZDB-PUB-060503-2
- noto: (quality) noto<tm229/tm229> ZDB-PUB-060503-2; (quality) noto<tk241/tk241> ZDB-PUB-060503-2; (quality) noto<m614/m614> (AB) ZDB-PUB-060503-2
- nrf1: (quality) nrf1<hi399Tg> ZDB-PUB-060503-2
- nsfa: (quality) nsfa<st25/st25> ZDB-PUB-060503-2; (quality) nsfa<st53/st53> ZDB-PUB-060503-2
- nuf2: (quality) nuf2<hi2769Tg> ZDB-PUB-060503-2
- nup93: (quality) nup93<hi1515Tg> ZDB-PUB-060503-2; (quality) nup93<hi780Tg> ZDB-PUB-060503-2; (quality) nup93<hi4Tg> (AB) ZDB-PUB-060503-2; 4 more
- nxf1b: (quality) nxf1b<hi3248Tg> ZDB-PUB-060503-2
- ori: (quality) ori<m769> (AB) ZDB-PUB-060503-2
- paf: (quality) paf<m405> (AB) ZDB-PUB-060503-2
- pals1a: (quality) pals1a<m520/m520> (AB) ZDB-PUB-060503-2; (quality) pals1a<m227/m227> (AB) ZDB-PUB-060503-2
- pax2a (paired box 2a): (quality) pax2a<ty22b/ty22b> ZDB-PUB-060503-2; (quality) pax2a<th44/th44> ZDB-PUB-060503-2; (quality) pax2a<tm243a/tm243a> ZDB-PUB-060503-2; 3 more
- pca: (quality) pca<a2> (AB) ZDB-PUB-060503-2
- pec: (quality) pec<m312> (AB) ZDB-PUB-060503-2
- pgk1: (decreased amount) pgk1<x40/x40> ZDB-PUB-200428-2
- phox2a: (quality) phox2a<m810> ZDB-PUB-060503-2; (quality) phox2a<m812/m812> ZDB-PUB-060503-2; (quality) phox2a<m811/m811> ZDB-PUB-060503-2
- pigk (phosphatidylinositol glycan anchor biosynthesis, class K): (quality) pigk<tt261/tt261> ZDB-PUB-060503-2
- plod3: (quality) plod3<ts286/ts286> ZDB-PUB-060503-2; (quality) plod3<tz290/tz290> ZDB-PUB-060503-2; (quality) plod3<tv205a/tv205a> ZDB-PUB-060503-2
- plrg1: (quality) plrg1<hi3174aTg> ZDB-PUB-060503-2; (quality) plrg1<hi1902Tg> ZDB-PUB-060503-2
- pmela: (quality) pmela<th236a> ZDB-PUB-060503-2
- pnrc2: (increased amount) pnrc2<oz22/oz22> (AB) ZDB-PUB-170627-9
- pold1: (quality) pold1<ta53c/ta53c> ZDB-PUB-060503-2; (quality) pold1<ty76/ty76> ZDB-PUB-060503-2; (quality) pold1<tu255e/tu255e> ZDB-PUB-060503-2; 2 more
- polr1a: (quality) polr1a<hi3639Tg> ZDB-PUB-060503-2
- polr2d: (quality) polr2d<hi2718bTg> ZDB-PUB-060503-2
- polr2g: (quality) polr2g<hi3685Tg> ZDB-PUB-060503-2
- ponzr1: (apoptotic) WT + MO2-ponzr1 ZDB-PUB-070614-15; (apoptotic) WT + MO1-ponzr1 ZDB-PUB-070614-15
- prdm1a: (quality) prdm1a<m805/m805> ZDB-PUB-060503-2
- prkci: (quality) prkci<m129/m129> (AB) ZDB-PUB-060503-2; (quality) prkci<m781> (AB) ZDB-PUB-060503-2; (quality) prkci<m567/m567> (AB) ZDB-PUB-060503-2
- prpf3: (quality) prpf3<hi2791Tg> ZDB-PUB-060503-2
- psmc6: (quality) psmc6<hi3593Tg> ZDB-PUB-060503-2
- ptch2: (quality) ptch2<tc294z> ZDB-PUB-060503-2
- ptw: (quality) ptw<m481> (AB) ZDB-PUB-060503-2
- pug: (quality) pug<p37mfb> (AB/TU) ZDB-PUB-060503-2
- rbbp6: (quality) rbbp6<hi2993Tg> ZDB-PUB-060503-2
- rdy: (quality) rdy<m369> (AB) ZDB-PUB-060503-2
- rec: (quality) rec<te356a> ZDB-PUB-060503-2
- rerea: (quality) rerea<tb210/tb210> ZDB-PUB-060503-2
- rgs4: (increased amount) rgs4<kbc2/kbc2> ZDB-PUB-210629-12; (decreased amount) rgs4<kbc2/kbc2> ZDB-PUB-210629-12; (TOR signaling decreased occurrence) rgs4<kbc2/kbc2> ZDB-PUB-210629-12; 1 more
- robo2 (roundabout, axon guidance receptor, homolog 2 (Drosophila)): (quality) robo2<te378> ZDB-PUB-060503-2; (quality) robo2<tl231> ZDB-PUB-060503-2; (quality) robo2<ti272z/ti272z> ZDB-PUB-060503-2; 1 more
- rot: (quality) rot<m345> (AB) ZDB-PUB-060503-2; (quality) rot<m213> (AB) ZDB-PUB-060503-2; (quality) rot<m344> (AB) ZDB-PUB-060503-2; 3 more
- rpl11 (ribosomal protein L11): (quality) rpl11<hi3820bTg> ZDB-PUB-060503-2
- rpl12: (quality) rpl12<hi3076Tg> ZDB-PUB-060503-2
- rpl28: (quality) rpl28<hi3893Tg> ZDB-PUB-060503-2
- rpl35: (quality) rpl35<hi258Tg> ZDB-PUB-060503-2
- rps11: (quality) rps11<hi2799Tg> ZDB-PUB-060503-2
- rps18: (quality) rps18<hi1026Tg> ZDB-PUB-060503-2
- rrm2: (quality) rrm2<hi688Tg> ZDB-PUB-060503-2
- rrp1: (quality) rrp1<hi2705aTg> ZDB-PUB-060503-2; (quality) rrp1<hi2689Tg> ZDB-PUB-060503-2
- sat: (quality) sat<m465> (AB) ZDB-PUB-060503-2
- sbd: (quality) sbd<tm337c/tm337c> ZDB-PUB-060503-2
- sbl: (quality) sbl<to4/to4> ZDB-PUB-060503-2
- ser: (quality) ser<tk18/tk18> ZDB-PUB-060503-2
- sf3b1: (quality) sf3b1<hi3394aTg> ZDB-PUB-060503-2
- sfpq: (quality) sfpq<tr241/tr241> ZDB-PUB-060503-2; (quality) sfpq<m427/m427> (AB) ZDB-PUB-060503-2
- sid: (quality) sid<m604> (AB) ZDB-PUB-060503-2
- slbp: (quality) slbp<ty77e/ty77e> ZDB-PUB-060503-2
- slc17a6b: (quality) slc17a6b<tc257z/tc257z> ZDB-PUB-060503-2
- slc35b2: (quality) slc35b2<to216z/to216z> ZDB-PUB-060503-2
- smarca4a: (quality) smarca4a<a8/a8> (AB) ZDB-PUB-060503-2
- smo: (quality) smo<b641/b641> (AB) ZDB-PUB-060503-2; (quality) smo<hi1640Tg> ZDB-PUB-060503-2; (apoptotic) WT + MO4-smo ZDB-PUB-070614-15; 1 more
- snrnp70: (quality) snrnp70<hi3018aTg> ZDB-PUB-060503-2
- snrpd1: (quality) snrpd1<hi601Tg> ZDB-PUB-060503-2
- snrpf: (quality) snrpf<hi3808Tg> ZDB-PUB-060503-2
- solr: (quality) solr<m461> (AB) ZDB-PUB-060503-2
- spm: (quality) spm<m333> (AB) ZDB-PUB-060503-2
- sps: (quality) sps<th279b> ZDB-PUB-060503-2; (quality) sps<to2e> ZDB-PUB-060503-2
- spw: (quality) spw<m332> (AB) ZDB-PUB-060503-2; (quality) spw<m541> (AB) ZDB-PUB-060503-2
- spz: (quality) spz<m250> (AB) ZDB-PUB-060503-2
- srp68: (quality) srp68<hi4153Tg> ZDB-PUB-060503-2
- stil: (quality) stil<da15> ZDB-PUB-060503-2
- stk36: (necrotic) TU + MO1-stk36 ZDB-PUB-101222-4
- sug: (quality) sug<te352/te352> ZDB-PUB-060503-2
- supt5h (SPT5 homolog, DSIF elongation factor subunit): (quality) supt5h<m806/m806> ZDB-PUB-060503-2
- supt6h: (quality) supt6h<m313/m313> (AB) ZDB-PUB-060503-2
- synj1: (quality) synj1<a14/a14> ZDB-PUB-060503-2
- taf1 (TAF1 RNA polymerase II, TATA box binding protein (TBP)-associated factor): (decreased amount) taf1<stl456/stl456> ZDB-PUB-231002-109
- tbx1: (quality) tbx1<tu285/tu285> ZDB-PUB-060503-2
- tbxta: (quality) tbxta<b160/b160> (AB) ZDB-PUB-060503-2
- tcf7l1a: (quality) tcf7l1a<m881/m881> ZDB-PUB-060503-2
- tdgf1: (quality) tdgf1<m134/m134> (AB) ZDB-PUB-060503-2
- tep: (quality) tep<m447> (AB) ZDB-PUB-060503-2
- tew: (quality) tew<m303> (AB) ZDB-PUB-060503-2
- tfap2a: (quality) tfap2a<m819/m819> ZDB-PUB-060503-2
- top: (quality) top<b458> (AB/TL) ZDB-PUB-060503-2
- top2a: (quality) top2a<hi3635Tg> ZDB-PUB-060503-2
- ttk: (quality) ttk<hi1830Tg> ZDB-PUB-060503-2
- tun: (quality) tun<m357> (AB) ZDB-PUB-060503-2
- turbulent: (quality) turbulent<m125> (AB) ZDB-PUB-060503-2
- twn: (quality) twn<m359> (AB) ZDB-PUB-060503-2
- u2af1: (quality) u2af1<hi2505aTg> ZDB-PUB-060503-2; (quality) u2af1<hi199Tg> ZDB-PUB-060503-2
- ufd1l: (quality) ufd1l<hi3471Tg> ZDB-PUB-060503-2
- uhi: (quality) uhi<m172> (AB) ZDB-PUB-060503-2; (quality) uhi<m476> (AB) ZDB-PUB-060503-2
- unm_m112: (quality) unm_m112<m112> (AB) ZDB-PUB-060503-2
- unm_m184: (quality) unm_m184<m184> (AB) ZDB-PUB-060503-2
- unm_m210: (quality) unm_m210<m210> (AB) ZDB-PUB-060503-2
- unm_m220: (quality) unm_m220<m220> (AB) ZDB-PUB-060503-2
- unm_m261: (quality) unm_m261<m261> (AB) ZDB-PUB-060503-2
- unm_m283: (quality) unm_m283<m283> (AB) ZDB-PUB-060503-2
- unm_m295: (quality) unm_m295<m295> (AB) ZDB-PUB-060503-2
- unm_m318: (quality) unm_m318<m318> (AB) ZDB-PUB-060503-2
- unm_m383: (quality) unm_m383<m383> (AB) ZDB-PUB-060503-2
- unm_m393: (quality) unm_m393<m393> (AB) ZDB-PUB-060503-2
- unm_m394: (quality) unm_m394<m394> (AB) ZDB-PUB-060503-2
- unm_m413: (quality) unm_m413<m413> (AB) ZDB-PUB-060503-2
- unm_m451: (quality) unm_m451<m451> (AB) ZDB-PUB-060503-2
- unm_m488: (quality) unm_m488<m488> (AB) ZDB-PUB-060503-2
- unm_m513: (quality) unm_m513<m513> (AB) ZDB-PUB-060503-2
- unm_m514: (quality) unm_m514<m514> (AB) ZDB-PUB-060503-2
- unm_m521: (quality) unm_m521<m521> (AB) ZDB-PUB-060503-2
- unm_m557: (quality) unm_m557<m557> (AB) ZDB-PUB-060503-2
- unm_m569: (quality) unm_m569<m569> (AB) ZDB-PUB-060503-2
- unm_m590: (quality) unm_m590<m590> (AB) ZDB-PUB-060503-2
- unm_m613: (quality) unm_m613<m613> (AB) ZDB-PUB-060503-2
- unm_m66: (quality) unm_m66<m66> (AB) ZDB-PUB-060503-2
- unm_m685: (quality) unm_m685<m685> (AB) ZDB-PUB-060503-2
- unm_m758: (quality) unm_m758<m758> (AB) ZDB-PUB-060503-2
- unm_m763: (quality) unm_m763<m763> (AB) ZDB-PUB-060503-2
- unm_ta42: (quality) unm_ta42<ta42> ZDB-PUB-060503-2
- unm_ta53b: (quality) unm_ta53b<ta53b> ZDB-PUB-060503-2
- unm_tc11a: (quality) unm_tc11a<tc11a> ZDB-PUB-060503-2
- unm_tc234d: (quality) unm_tc234d<tc234d> ZDB-PUB-060503-2
- unm_tc234e: (quality) unm_tc234e<tc234e> ZDB-PUB-060503-2
- unm_tc280d: (quality) unm_tc280d<tc280d> ZDB-PUB-060503-2
- unm_tc294a: (quality) unm_tc294a<tc294a> ZDB-PUB-060503-2
- unm_tc31: (quality) unm_tc31<tc31> ZDB-PUB-060503-2
- unm_te262e: (quality) unm_te262e<te262e> ZDB-PUB-060503-2
- unm_te322: (quality) unm_te322<te322> ZDB-PUB-060503-2
- unm_te356b: (quality) unm_te356b<te356b> ZDB-PUB-060503-2
- unm_tf216c: (quality) unm_tf216c<tf216c> ZDB-PUB-060503-2
- unm_tg239a: (quality) unm_tg239a<tg239a> ZDB-PUB-060503-2
- unm_tg279: (quality) unm_tg279<tg279> ZDB-PUB-060503-2
- unm_tg310a: (quality) unm_tg310a<tg310a> ZDB-PUB-060503-2
- unm_tj20c: (quality) unm_tj20c<tj20c> ZDB-PUB-060503-2
- unm_tj229g: (quality) unm_tj229g<tj229g> ZDB-PUB-060503-2
- unm_tj250b: (quality) unm_tj250b<tj250b> ZDB-PUB-060503-2
- unm_tl17e: (quality) unm_tl17e<tl17e> ZDB-PUB-060503-2
- unm_tl43f: (quality) unm_tl43f<tl43f> ZDB-PUB-060503-2
- unm_tm126: (quality) unm_tm126<tm126> ZDB-PUB-060503-2
- unm_tm28: (quality) unm_tm28<tm28> ZDB-PUB-060503-2
- unm_tm308: (quality) unm_tm308<tm308> ZDB-PUB-060503-2
- unm_tm42f: (quality) unm_tm42f<tm42f> ZDB-PUB-060503-2
- unm_tm46b: (quality) unm_tm46b<tm46b> ZDB-PUB-060503-2
- unm_tm79c: (quality) unm_tm79c<tm79c> ZDB-PUB-060503-2
- unm_tm81: (quality) unm_tm81<tm81> ZDB-PUB-060503-2
- unm_tn15: (quality) unm_tn15<tn15> ZDB-PUB-060503-2
- unm_tn222: (quality) unm_tn222<tn222> ZDB-PUB-060503-2
- unm_to15d: (quality) unm_to15d<to15d> ZDB-PUB-060503-2
- unm_tp230: (quality) unm_tp230<tp230> ZDB-PUB-060503-2
- unm_tp71e: (quality) unm_tp71e<tp71e> ZDB-PUB-060503-2
- unm_tq262a: (quality) unm_tq262a<tq262a> ZDB-PUB-060503-2
- unm_ts276f: (quality) unm_ts276f<ts276f> ZDB-PUB-060503-2
- unm_ts40: (quality) unm_ts40<ts40> ZDB-PUB-060503-2
- unm_tt227c: (quality) unm_tt227c<tt227c> ZDB-PUB-060503-2
- unm_tt227d: (quality) unm_tt227d<tt227d> ZDB-PUB-060503-2
- unm_tt279c: (quality) unm_tt279c<tt279c> ZDB-PUB-060503-2
- unm_tu13: (quality) unm_tu13<tu13> ZDB-PUB-060503-2
- unm_tu202: (quality) unm_tu202<tu202> ZDB-PUB-060503-2
- unm_tu227: (quality) unm_tu227<tu227> ZDB-PUB-060503-2
- unm_tu274a: (quality) unm_tu274a<tu274a> ZDB-PUB-060503-2
- unm_tu274b: (quality) unm_tu274b<tu274b> ZDB-PUB-060503-2
- unm_tv53: (quality) unm_tv53<tv53> ZDB-PUB-060503-2
- unm_tw17a: (quality) unm_tw17a<tw17a> ZDB-PUB-060503-2
- unm_tw202: (quality) unm_tw202<tw202> ZDB-PUB-060503-2
- unm_tw3a: (quality) unm_tw3a<tw3a> ZDB-PUB-060503-2
- unm_ty103a: (quality) unm_ty103a<ty103a> ZDB-PUB-060503-2
- unm_ty17e: (quality) unm_ty17e<ty17e> ZDB-PUB-060503-2
- unm_ty19a: (quality) unm_ty19a<ty19a> ZDB-PUB-060503-2
- unm_ty19b: (quality) unm_ty19b<ty19b> ZDB-PUB-060503-2
- unm_ty224: (quality) unm_ty224<ty224> ZDB-PUB-060503-2
- unm_ty77f: (quality) unm_ty77f<ty77f> ZDB-PUB-060503-2
- unm_ty85a: (quality) unm_ty85a<ty85a> ZDB-PUB-060503-2
- unm_tz227c: (quality) unm_tz227c<tz227c> ZDB-PUB-060503-2
- uspl1: (quality) uspl1<hi3662Tg> ZDB-PUB-060503-2
- utp11 (UTP11 small subunit processome component): (quality) utp11<hi2937Tg> ZDB-PUB-060503-2
- vik: (quality) vik<m331> (AB) ZDB-PUB-060503-2
- viper: (quality) viper<ta52e/ta52e> ZDB-PUB-060503-2
- voy: (quality) voy<m766> (AB) ZDB-PUB-060503-2
- win: (quality) win<tk254a/tk254a> ZDB-PUB-060503-2
- wnt11f2: (quality) wnt11f2<tz216/tz216> ZDB-PUB-060503-2; (quality) wnt11f2<tx226/tx226> ZDB-PUB-060503-2
- wnt5b: (apoptotic) WT + MO2-wnt5b ZDB-PUB-070614-15
- woe: (quality) woe<tr221z> ZDB-PUB-060503-2
- yhd: (quality) yhd<rc1> ZDB-PUB-060503-2
- yug: (quality) yug<tc1/tc1> ZDB-PUB-060503-2
- yur: (quality) yur<m479> (AB) ZDB-PUB-060503-2; (quality) yur<m627> (AB) ZDB-PUB-060503-2
- zez: (quality) zez<m97> (AB) ZDB-PUB-060503-2; (quality) zez<m111> (AB) ZDB-PUB-060503-2; (quality) zez<m512> (AB) ZDB-PUB-060503-2; 1 more

Identifier: ZFA:0000396
Parent terms: is a anatomical system
Child terms with annotated genes: central nervous system (2243); peripheral nervous system (416); sensory system (2531); primitive meninx (3); autonomic nervous system (63); nerve (175); ependymal cell (21); glial cell (140); neuron (841)
